# Thoracic thymus_CT1_immature NKT cell

Organism: Homo sapiens
Source: Harmonizome dataset HuBMAP ASCT+B Annotations
Set type: cell type
Association: gene-cell type associations from curated genetic association studies
Measurement: association by various assays and literature curation

Genes (16):
CCL5, CCR7, CD4, CD8A, CST7, GIMAP4, GZMK, GZMM, IL4, IL7R, ITM2C, LAIR1, NKG7, SAMD3, SELL, XCL1

Link: http://purl.obolibrary.org/obo/CL_0000914
